Organism: Danio rerio
Source: FishEnrichr library GO Cellular Component 2018
Set type: genes annotated to a Gene Ontology cellular component

Genes (14):
- dlg1a (discs large MAGUK scaffold protein 1a)
- erbin (erbb2 interacting protein)
- si:ch1073-450f2
- shank1 (SH3 and multiple ankyrin repeat domains 1)
- scrib (scribble planar cell polarity protein)
- shisa9b (shisa family member 9b)
- shank3b (SH3 and multiple ankyrin repeat domains 3b)
- dlg3 (discs large MAGUK scaffold protein 3)
- shank3a (SH3 and multiple ankyrin repeat domains 3a)
- dlg1b (discs large MAGUK scaffold protein 1b)
- dlg4b (discs large MAGUK scaffold protein 4b)
- shisa9a (shisa family member 9a)
- dlg2 (discs large MAGUK scaffold protein 2)
- shank2b (SH3 and multiple ankyrin repeat domains 2b)

Set: neurotransmitter receptor complex (GO:0098878)
